Organism: Canis lupus familiaris
Source: Gene Ontology annotations
Aspect: molecular function
Evidence codes: IEA electronic annotation

Genes annotated directly (1):
- EARS2 (glutamyl-tRNA synthetase 2, mitochondrial): enables, IEA

GO term: glutamate-tRNA(Gln) ligase activity
Catalysis of the reaction: tRNA(Glx) + L-glutamate + ATP = glutamyl-tRNA(Glx) + diphosphate + AMP.
Identifier: GO:0050561
Synonyms: glutamate-tRNAGln ligase activity
Parent terms: is a aminoacyl-tRNA ligase activity
